pre-eclampsia
Homo sapiens, Harmonizome dataset GAD Gene-Disease Associations

A hypertension occurring during pregnancy characterized by large amounts of protein in the urine (proteinuria) and edema, usually by the last trimester of pregnancy. (Human Disease Ontology, DOID_10591)

Set type: disease
Association: gene-disease associations curated from genetic association studies
Measurement: genetic association by data aggregation from genome-wide association and other genetic association studies

Genes (79):
- ACE (angiotensin I converting enzyme)
- ACVR2A (activin A receptor type 2A)
- ADIPOQ (adiponectin, C1Q and collagen domain containing)
- AGT (angiotensinogen)
- AGTR1 (angiotensin II receptor type 1)
- APEX1 (apurinic/apyrimidinic endodeoxyribonuclease 1)
- APOE (apolipoprotein E)
- CAPN10 (calpain 10)
- CFH (complement factor H)
- COMT (catechol-O-methyltransferase)
- CX3CR1 (C-X3-C motif chemokine receptor 1)
- CYP11B2 (cytochrome P450 family 11 subfamily B member 2)
- CYP17A1 (cytochrome P450 family 17 subfamily A member 1)
- EDN1 (endothelin 1)
- EGF (epidermal growth factor)
- ENG (endoglin)
- ERCC2 (ERCC excision repair 2, TFIIH core complex helicase subunit)
- ESR1 (estrogen receptor 1)
- F2 (coagulation factor II, thrombin)
- F5 (coagulation factor V)
- FLT1 (fms related receptor tyrosine kinase 1)
- FLT4 (fms related receptor tyrosine kinase 4)
- FSHR (follicle stimulating hormone receptor)
- GNB3 (G protein subunit beta 3)
- GRK4 (G protein-coupled receptor kinase 4)
- GSTM1 (glutathione S-transferase mu 1)
- GSTP1 (glutathione S-transferase pi 1)
- GSTT1 (glutathione S-transferase theta 1)
- H19 (H19 imprinted maternally expressed transcript)
- HIF1A (hypoxia inducible factor 1 subunit alpha)
- HLA-DPA1 (major histocompatibility complex, class II, DP alpha 1)
- HLA-DQA1 (major histocompatibility complex, class II, DQ alpha 1)
- HLA-DQB1 (major histocompatibility complex, class II, DQ beta 1)
- HLA-DRB1 (major histocompatibility complex, class II, DR beta 1)
- HLA-G (major histocompatibility complex, class I, G)
- IDO1 (indoleamine 2,3-dioxygenase 1)
- IFNGR1 (interferon gamma receptor 1)
- IL10 (interleukin 10)
- IL1A (interleukin 1 alpha)
- IL1B (interleukin 1 beta)
- IL1RN (interleukin 1 receptor antagonist)
- IL4 (interleukin 4)
- IL6 (interleukin 6)
- INHA (inhibin subunit alpha)
- INS (insulin)
- INSR (insulin receptor)
- IRS1 (insulin receptor substrate 1)
- ITGA2B (integrin subunit alpha 2b)
- KIR2DL4 (killer cell immunoglobulin like receptor, two Ig domains and long cytoplasmic tail 4)
- KIR3DL2 (killer cell immunoglobulin like receptor, three Ig domains and long cytoplasmic tail 2)
- LEP (leptin)
- LEPR (leptin receptor)
- LIPC (lipase C, hepatic type)
- LPL (lipoprotein lipase)
- MBL2 (mannose binding lectin 2)
- MMP9 (matrix metallopeptidase 9)
- MTHFR (methylenetetrahydrofolate reductase)
- NOS2 (nitric oxide synthase 2)
- NOS3 (nitric oxide synthase 3)
- PON1 (paraoxonase 1)
- PPARG (peroxisome proliferator activated receptor gamma)
- ROCK2 (Rho associated coiled-coil containing protein kinase 2)
- SERPINE1 (serpin family E member 1)
- SLC9A3 (solute carrier family 9 member A3)
- SOD1 (superoxide dismutase 1)
- SOD2 (superoxide dismutase 2)
- TGFA (transforming growth factor alpha)
- TGFB1 (transforming growth factor beta 1)
- TH (tyrosine hydroxylase)
- TLR2 (toll like receptor 2)
- TLR4 (toll like receptor 4)
- TNF (tumor necrosis factor)
- TNFSF13B (TNF superfamily member 13b)
- UTS2 (urotensin 2)
- VEGFA (vascular endothelial growth factor A)
- VEGFB (vascular endothelial growth factor B)
- VEGFC (vascular endothelial growth factor C)
- VWF (von Willebrand factor)
- XRCC1 (X-ray repair cross complementing 1)
